Organism: Mus musculus
Source: Alliance of Genome Resources curated wild-type expression
Aspect: anatomical structure

Genes expressed here (13):
- Actc1 (actin, alpha, cardiac muscle 1): (TS26, RNA in situ)
- Arc (activity regulated cytoskeletal-associated protein): (TS28, RNA in situ)
- Cfh (complement component factor h): (TS28, RNA in situ); (TS26, RNA in situ)
- Col6a1 (collagen, type VI, alpha 1): (TS26, RNA in situ)
- Csrp1 (cysteine and glycine-rich protein 1): (TS26, RNA in situ)
- Dcn (decorin): (TS28, RNA in situ); (TS26, RNA in situ)
- Emilin1 (elastin microfibril interfacer 1): (TS28, RNA in situ)
- Gsn (gelsolin): (TS28, RNA in situ)
- Ifit1 (interferon-induced protein with tetratricopeptide repeats 1): (TS28, RNA in situ)
- Kpna2 (karyopherin subunit alpha 2): (TS28, RNA in situ)
- Mgp (matrix Gla protein): (TS28, RNA in situ)
- Prokr1 (prokineticin receptor 1): (TS28, RNA in situ)
- Zeb2 (zinc finger E-box binding homeobox 2): (TS26, RNA in situ)

Further genes annotated to more specific terms (1):
- Olfml3 (olfactomedin-like 3)

Structure: outer medullary fibroblast
Identifier: EMAPA:31384
Parent terms: part of outer medullary interstitium
Child terms with annotated genes: peritubular fibroblasts of outer medulla (4); periarterial fibroblasts of outer medulla (8)
